# bent bone dysplasia syndrome 2

Organism: Homo sapiens
Source: Rat Genome Database disease ontology annotations
Evidence codes: IAGP association of genotype and phenotype

A bone remodeling disease characterized by defects in both the axial and appendicular skeleton, with radiographic findings of undermineralized bone and a distinct angulation of the mid femoral shaft that has material basis incompound heterozygous mutation in the LAMA5 gene on chromosome 20q13.

Genes annotated directly (1):
- LAMA5 (laminin subunit alpha 5): IAGP from ClinVar; IAGP from OMIM; IAGP from ClinVar PMID:18594871; 3 more

Identifier: DOID:0060993
Synonyms: BBDS2
Parent terms: is a autosomal recessive disease; is a Bent Bone Dysplasia Syndrome
